Vitamin D3 (cholecalciferol) metabolism
Homo sapiens, EHMN, ConsensusPathDB

Genes (27):
- CYP24A1 (cytochrome P450 family 24 subfamily A member 1)
- CYP27A1 (cytochrome P450 family 27 subfamily A member 1)
- CYP27B1 (cytochrome P450 family 27 subfamily B member 1)
- NUP107 (nucleoporin 107)
- NUP133 (nucleoporin 133)
- NUP153 (nucleoporin 153)
- NUP155 (nucleoporin 155)
- NUP160 (nucleoporin 160)
- NUP188 (nucleoporin 188)
- NUP205 (nucleoporin 205)
- NUP210 (nucleoporin 210)
- NUP210L (nucleoporin 210 like)
- NUP214 (nucleoporin 214)
- NUP35 (nucleoporin 35)
- NUP37 (nucleoporin 37)
- NUP42 (nucleoporin 42)
- NUP43 (nucleoporin 43)
- NUP50 (nucleoporin 50)
- NUP54 (nucleoporin 54)
- NUP58 (nucleoporin 58)
- NUP62 (nucleoporin 62)
- NUP62CL (nucleoporin 62 C-terminal like)
- NUP85 (nucleoporin 85)
- NUP88 (nucleoporin 88)
- NUP93 (nucleoporin 93)
- NUP98 (nucleoporin 98 and 96 precursor)
- RANBP2 (RAN binding protein 2)
